Organism: Mus musculus
Source: Alliance of Genome Resources disease annotations
Evidence codes: IEA electronic annotation

Associated genes (1):
- Ptpn11 (protein tyrosine phosphatase, non-receptor type 11): implicated via orthology, IEA based on PTPN11 (Hsa)

Disease: Noonan syndrome with multiple lentigines 1
A Noonan syndrome with multiple lentigines that has material basis in heterozygous mutation in the PTPN11 gene on chromosome 12q24.
Identifier: DOID:0080548
Synonyms: LEOPARD syndrome 1; LPRD1
Parent terms: is a Noonan syndrome with multiple lentigines
